Organism: Homo sapiens
Source: Enrichr library Transcription Factor PPIs
Set type: proteins that physically interact with the named protein or belong to its complex

Genes (297):
SON RAB31 EIF2AK2 SART1 NUCKS1 NUP35 RPLP0P6 RPN1 GABARAP PLSCR1 SNORD19 SF3A2 SRRM2 RPL5 SF1 LMO7 RPL19 TRIM56 SSR1 MRPL1 SRSF5 RPS17 SNORD95 HNRNPH2 RPL10A
CBX8 TOMM22 GABARAPL2 RPL6 RPL32 MRPS9 IFIT3 RPL31 SYNCRIP TRIP6 PLPP1 OPA1 RPS6 MYO1E TRA2B SF3B5 SF3B6 ELOVL7 NFXL1 KIAA0825 ESR1 RPL15 PPT2 PTBP3 MAGEA11
LPCAT1 PDIA4 RPS4X RPS26 RRBP1 RPL7 MT-TA RPL7A SUMO1 SNORD50B MRPL12 PCLAF TAT RPAP1 FN1 RAB14 CUL2 RPL11 SNORA71D RPL14 RPL18 CUL3 NDUFV1 UQCRH DGCR8
CDK2 GRK5 MRPL9 IL7R KRT17 RPL8 UBD POLR2A SLIRP MRPL40 RBM5 KIF5C KHDRBS2 TXN2 MRPS14 ALDH18A1 MRPL41 SNORD3C SLC25A17 UQCRC1 RPS3 MRPL10 ZNF346 GAA SMARCAD1
H2BC21 SSBP1 SNCG RPL13 MYO1C SRSF3 GABARAPL1 VTN RPL37A DHX9 PRMT1 RPS20 CUL1 NR5A2 UNC45B RPL29 RAB11A RAE1 SF3B1 SCARNA22 DHX30 YBX1 STOM NCLN RPS16
RBM39 COPS5 NOP56 SFPQ MRPL15 ILF2 PRKDC MFF EIF4A3 NOMO1 MRPS10 IFIT2 HNRNPA1 LRRC59 MAGOH SARS2 NDUFB9 SF3B4 LRPPRC SFXN1 RPL10 MRPL42 CAVIN3 ITGA4 PICALM
H1-4 RPS15A PRPH RAB2A MOV10 EEF1A1 LNX1 FUS RPS3A GDF9 PYROXD1 STAU1 H2AC17 RPL17 RPS24 MRPL11 NDUFV3 MRPL44 SERINC1 TADA2A SNORD10 RPL22 RPL3 CSNK2A1 HNRNPC
RPS14 MAPK13 NXF1 SLC12A4 PABPC1 LSM2 CAVIN1 ZNF830 MRPL38 CHCHD4 SNRPC RMRP HSPA5 QSOX2 GRB2 YY1 LAMTOR2 MRPL20 RPS27L NSD2 SUMO2 XRCC6 LETM1 PLP2 POU5F1
AKT1 RPL4 NUP58 IARS2 MRPL23 MAP1LC3A ARRB2 SSR4 UBC MEPCE SENP3 TUBA4A RPL27 PCBD2 PTCD1 BIRC2 NDRG1 RPL18A LMNB1 NUCLEOLIN HDAC5 RCN2 MRPL32 XAB2 MRPL55
MDFI EIF2A CAND1 LAMP1 SNORD50A MAPK14 SNORD88C MAP1LC3B DCUN1D1 PGRMC1 RPS28 RPS23 OCIAD2 PTDSS2 SMN1 RAP1A RNPS1 MALAT1 IGKC JUP MRPL45 NEDD8 RPS2 PTPN1 SPCS2
KRTAP4-12 MRPL4 RRP1B MRPS35 RPS25 RALA HSP90AA1 ZNF326 CUL5 RPL9 RPL23A DHODH CDK9 VAMP2 MYH10 TMPO NDUFA2 MRPL39 MRPL17 RNF113A ACTG1 HNRNPK MRPS27 SNORA2C HNRNPR
PHB2 MRPS5 TPM4 SNRNP70 VCAM1 RPL21 RPL24 SUMO3 RPS13 RTN4 RPN2 UBL4A RCN1 CBX6 SNORA57 RPL23 PRKCB PC RPS8 SNORD1C RPL12 XPO5

Gene list: ILF3
